# ABC-type quaternary ammonium compound transporting activity

Organism: Pseudomonas aeruginosa PAO1
Source: Gene Ontology annotations
Aspect: molecular function
Evidence codes: IDA direct assay; IEA electronic annotation

Catalysis of the reaction: ATP + H2O + quaternary ammonium(out) = ADP + H+ + phosphate + quaternary ammonium(in).

Genes annotated directly (5):
- PA5094 (ABC transporter ATP-binding protein): enables, IEA
- PA5376 (ABC transporter ATP-binding protein): enables, IDA PMID:19919675
- PA3236 (glycine betaine-binding protein): enables, IDA PMID:19919675
- PA3891 (ABC transporter ATP-binding protein): enables, IDA PMID:17660277; IEA
- PA5388 (hypothetical protein): enables, IDA PMID:19919675

Further genes annotated to more specific terms (3):
PA2762, sdaB, PA2761

Identifier: GO:0015418
Synonyms: quaternary-ammonium-compound ABC transporter
Parent terms: is a quaternary ammonium group transmembrane transporter activity; is a ABC-type transporter activity
Child terms with annotated genes: ABC-type glycine betaine transporter activity (5)
